# positive regulation of release of sequestered calcium ion into cytosol (GO:0051281)

Organism: Homo sapiens
Source: miEAA, GO Annotations indirect mature

microRNAs (370):
hsa-miR-128-3p hsa-miR-369-3p hsa-miR-603 hsa-miR-345-3p hsa-miR-4477a hsa-miR-302d-3p hsa-miR-125a-5p hsa-miR-4687-3p hsa-miR-200c-5p hsa-miR-4779 hsa-miR-516b-5p hsa-miR-2117 hsa-miR-384 hsa-miR-486-3p hsa-miR-4649-3p hsa-miR-4749-5p hsa-miR-519d-3p hsa-miR-1295b-3p hsa-miR-302e hsa-miR-6744-3p hsa-miR-483-3p hsa-miR-329-3p hsa-miR-30d-5p hsa-miR-6747-3p hsa-miR-765
hsa-miR-4692 hsa-miR-192-5p hsa-miR-382-5p hsa-miR-124-3p hsa-miR-10b-5p hsa-miR-20a-5p hsa-miR-3655 hsa-miR-656-3p hsa-let-7b-5p hsa-miR-8084 hsa-miR-519e-3p hsa-miR-515-3p hsa-miR-7152-3p hsa-miR-6739-5p hsa-miR-513a-3p hsa-miR-4722-5p hsa-miR-26b-5p hsa-miR-200c-3p hsa-miR-4781-5p hsa-miR-372-3p hsa-miR-6792-3p hsa-miR-6871-3p hsa-miR-6893-5p hsa-miR-4452 hsa-miR-5089-5p
hsa-miR-640 hsa-miR-421 hsa-miR-767-5p hsa-miR-596 hsa-miR-1231 hsa-miR-1193 hsa-miR-612 hsa-miR-3143 hsa-miR-1306-5p hsa-miR-6804-3p hsa-miR-7154-3p hsa-miR-1827 hsa-miR-4716-5p hsa-miR-6843-3p hsa-miR-155-3p hsa-miR-588 hsa-miR-512-3p hsa-miR-939-3p hsa-miR-4685-3p hsa-miR-3685 hsa-miR-8068 hsa-miR-552-5p hsa-miR-6821-3p hsa-miR-1285-3p hsa-miR-9-5p
hsa-miR-376c-3p hsa-miR-4514 hsa-miR-3692-5p hsa-miR-619-5p hsa-miR-873-3p hsa-miR-6771-5p hsa-miR-4680-3p hsa-miR-5186 hsa-miR-6835-3p hsa-miR-6878-3p hsa-miR-485-5p hsa-miR-3664-5p hsa-miR-143-5p hsa-miR-30a-5p hsa-miR-1257 hsa-miR-34c-5p hsa-miR-4670-5p hsa-miR-662 hsa-miR-6836-3p hsa-miR-211-5p hsa-miR-509-5p hsa-miR-4756-3p hsa-miR-2682-3p hsa-let-7a-5p hsa-miR-30e-5p
hsa-miR-1-3p hsa-miR-877-3p hsa-miR-6506-5p hsa-miR-5698 hsa-miR-618 hsa-miR-3187-5p hsa-miR-4466 hsa-miR-30c-5p hsa-miR-4731-5p hsa-miR-6844 hsa-miR-6815-3p hsa-miR-4797-5p hsa-miR-129-5p hsa-miR-3191-5p hsa-miR-429 hsa-miR-4292 hsa-miR-6749-3p hsa-miR-548s hsa-miR-3622b-5p hsa-miR-500a-3p hsa-miR-6781-3p hsa-miR-27b-3p hsa-miR-4740-3p hsa-miR-544a hsa-miR-4284
hsa-miR-4672 hsa-miR-196a-3p hsa-miR-661 hsa-miR-3186-5p hsa-miR-4789-5p hsa-miR-4663 hsa-miR-6825-5p hsa-miR-520g-3p hsa-miR-4706 hsa-miR-1260b hsa-miR-383-3p hsa-miR-3158-5p hsa-miR-3130-3p hsa-miR-3609 hsa-miR-1228-5p hsa-miR-335-3p hsa-miR-4755-3p hsa-miR-4524b-3p hsa-miR-3065-5p hsa-miR-3614-5p hsa-miR-6894-5p hsa-miR-3665 hsa-miR-2681-3p hsa-miR-6790-3p hsa-miR-302a-3p
hsa-miR-4695-3p hsa-miR-6503-5p hsa-miR-3187-3p hsa-miR-4252 hsa-miR-6715b-5p hsa-miR-466 hsa-miR-20b-5p hsa-miR-4527 hsa-miR-651-3p hsa-miR-6807-5p hsa-miR-7106-5p hsa-miR-675-5p hsa-miR-5189-5p hsa-miR-185-5p hsa-miR-940 hsa-miR-4747-5p hsa-miR-573 hsa-miR-4435 hsa-miR-6742-3p hsa-miR-3121-5p hsa-miR-215-5p hsa-miR-759 hsa-miR-148a-5p hsa-miR-346 hsa-miR-513c-3p
hsa-miR-6500-3p hsa-miR-654-3p hsa-miR-1249-5p hsa-miR-6849-3p hsa-miR-744-5p hsa-miR-16-5p hsa-miR-1226-3p hsa-miR-665 hsa-miR-3652 hsa-miR-188-5p hsa-miR-6812-3p hsa-miR-4786-3p hsa-miR-93-5p hsa-miR-1303 hsa-miR-19b-3p hsa-miR-6884-5p hsa-miR-139-3p hsa-miR-21-5p hsa-miR-378a-5p hsa-miR-6829-3p hsa-miR-548ah-5p hsa-miR-335-5p hsa-miR-6866-3p hsa-miR-25-5p hsa-miR-4709-5p
hsa-miR-766-5p hsa-miR-186-3p hsa-miR-216b-3p hsa-miR-4649-5p hsa-miR-24-3p hsa-miR-7974 hsa-miR-4639-5p hsa-miR-6864-3p hsa-miR-216a-5p hsa-miR-615-3p hsa-miR-4422 hsa-miR-3688-3p hsa-miR-302c-5p hsa-miR-1260a hsa-miR-1245b-3p hsa-miR-4768-3p hsa-miR-4674 hsa-miR-5589-5p hsa-miR-411-5p hsa-miR-1205 hsa-miR-6832-5p hsa-miR-9500 hsa-miR-6888-3p hsa-miR-5692a hsa-miR-449b-3p
hsa-miR-6885-3p hsa-miR-4668-5p hsa-miR-504-3p hsa-miR-1183 hsa-miR-6848-3p hsa-miR-670-3p hsa-miR-193b-5p hsa-miR-106b-5p hsa-miR-3919 hsa-miR-4308 hsa-miR-4750-3p hsa-miR-4430 hsa-miR-660-3p hsa-miR-605-5p hsa-miR-6783-3p hsa-miR-302c-3p hsa-miR-5196-5p hsa-miR-4691-5p hsa-miR-548b-3p hsa-miR-3135b hsa-miR-33b-3p hsa-miR-6499-3p hsa-miR-7-5p hsa-miR-15a-5p hsa-miR-5093
hsa-miR-550a-3p hsa-miR-6504-3p hsa-miR-520c-3p hsa-miR-6832-3p hsa-miR-490-5p hsa-miR-509-3-5p hsa-miR-6733-5p hsa-miR-4781-3p hsa-miR-520b-3p hsa-miR-6797-5p hsa-miR-4701-5p hsa-miR-525-5p hsa-miR-30b-5p hsa-miR-148b-3p hsa-miR-6791-5p hsa-miR-3180-5p hsa-miR-4261 hsa-miR-583 hsa-miR-8073 hsa-miR-3140-5p hsa-miR-151b hsa-miR-6852-5p hsa-miR-526b-3p hsa-miR-302b-3p hsa-miR-217-5p
hsa-miR-125a-3p hsa-miR-373-3p hsa-miR-4795-5p hsa-miR-331-3p hsa-miR-7151-3p hsa-miR-6860 hsa-miR-520a-3p hsa-miR-4418 hsa-miR-92a-3p hsa-miR-3659 hsa-miR-302a-5p hsa-miR-7160-5p hsa-miR-153-3p hsa-miR-4693-3p hsa-miR-6818-3p hsa-miR-4311 hsa-miR-34a-5p hsa-miR-4287 hsa-miR-4256 hsa-miR-3153 hsa-miR-3672 hsa-miR-329-5p hsa-miR-106a-5p hsa-miR-504-5p hsa-miR-1287-5p
hsa-miR-520h hsa-miR-8485 hsa-miR-6777-5p hsa-miR-4511 hsa-miR-378g hsa-miR-197-3p hsa-miR-1914-3p hsa-miR-744-3p hsa-miR-520e-3p hsa-miR-498-5p hsa-miR-4635 hsa-miR-6778-3p hsa-miR-150-5p hsa-miR-520d-3p hsa-miR-4279 hsa-miR-4643 hsa-miR-6721-5p hsa-miR-122-5p hsa-miR-4757-5p hsa-miR-4522 hsa-miR-151a-5p hsa-miR-4680-5p hsa-miR-6791-3p hsa-miR-302d-5p hsa-miR-5010-3p
hsa-miR-1224-3p hsa-miR-6746-5p hsa-miR-3616-5p hsa-miR-520a-5p hsa-miR-8077 hsa-miR-6729-5p hsa-miR-483-5p hsa-miR-632 hsa-miR-4288 hsa-miR-6808-5p hsa-miR-34b-3p hsa-miR-10a-5p hsa-miR-4438 hsa-miR-1276 hsa-miR-4796-3p hsa-miR-1298-5p hsa-miR-200b-3p hsa-miR-1976 hsa-miR-423-3p hsa-miR-204-5p hsa-miR-302b-5p hsa-miR-423-5p hsa-miR-1206 hsa-miR-3978 hsa-miR-4437
hsa-miR-532-3p hsa-miR-103a-2-5p hsa-miR-1343-3p hsa-miR-4725-5p hsa-miR-221-5p hsa-miR-362-3p hsa-miR-3929 hsa-miR-5683 hsa-miR-657 hsa-miR-6807-3p hsa-miR-3606-3p hsa-miR-3120-5p hsa-miR-4478 hsa-miR-3942-3p hsa-miR-493-5p hsa-miR-3941 hsa-miR-17-5p hsa-miR-4269 hsa-miR-298 hsa-miR-505-5p
